Disease: Staring gaze
Species: Homo sapiens
Database: DisGeNET, all sources
UMLS: C3809827
Class: Finding

Score 0.1 to 0.3 (16):
- CHAT (choline O-acetyltransferase)
- COL13A1 (collagen type XIII alpha 1 chain)
- MYO9A (myosin IXA)
- ATXN1 (ataxin 1)
- SLC18A3 (solute carrier family 18 member A3)
- SLC25A1 (solute carrier family 25 member 1)
- SNAP25 (synaptosome associated protein 25)
- VAMP1 (vesicle associated membrane protein 1)
- CDK13 (cyclin dependent kinase 13)
- SYNJ1 (synaptojanin 1)
- PNKD (PNKD metallo-beta-lactamase domain containing)
- NGLY1 (N-glycanase 1)
- SLC5A7 (solute carrier family 5 member 7)
- PRRT2 (proline rich transmembrane protein 2)
- SYT2 (synaptotagmin 2)
- AGRN (agrin)
